Disease: Cap myopathy
Species: Homo sapiens
Database: Orphanet rare diseases and associated genes
Description: Cap myopathy is a very rare congenital myopathy presenting a weakness of facial and respiratory muscles associated with craniofacial and thoracic deformities, as well as weakness of limb proximal and distal muscles. Onset is at birth or in childhood, weakness progression is slow but may lead to a severe and even fatal prognosis.
Identifier: ORPHA:171881
Parent terms: is a Congenital myopathy; is a Qualitative or quantitative defects of tropomyosin

Associated genes (3):
- TPM3 (tropomyosin 3): disease-causing germline mutation(s), PMID:20554445
- MYPN (myopalladin): disease-causing germline mutation(s), PMID:28220527
- TPM2 (tropomyosin 2): disease-causing germline mutation(s), PMID:20301465 PMID:17846275
